Compound: PD236603
Species: Homo sapiens
Database: Probes & Drugs

Targets (20):
- ALPG (alkaline phosphatase, germ cell): biochemical pActivity 4.22
- FFP: biochemical pActivity 5.35
- L3MBTL1 (L3MBTL histone methyl-lysine binding protein 1): biochemical pActivity 5.5
- PKM (pyruvate kinase M1/2): biochemical pActivity 4.4
- TDP1 (tyrosyl-DNA phosphodiesterase 1): biochemical pActivity 5.35
- IAP: biochemical pActivity 4.09
- RECQL (RecQ like helicase): biochemical pActivity 4.9
- MAPT (microtubule associated protein tau): biochemical pActivity 4.78
- KDM4E (lysine demethylase 4E): biochemical pActivity 4.9
- INPPL1 (inositol polyphosphate phosphatase like 1): biochemical pActivity 5.22
- KMT2A (lysine methyltransferase 2A): biochemical pActivity 4.4
- APEX1 (apurinic/apyrimidinic endodeoxyribonuclease 1): biochemical pActivity 6.3
- ALPL (alkaline phosphatase, biomineralization associated): biochemical pActivity 4.36
- GAA (alpha glucosidase): biochemical pActivity 4.75
- FBXO3 (F-box protein 3): biochemical pActivity 4.94
- POLB (DNA polymerase beta): biochemical pActivity 5.65
- BLM (BLM RecQ like helicase): biochemical pActivity 5.0
- PFKFB3 (6-phosphofructo-2-kinase/fructose-2,6-biphosphatase 3): biochemical pActivity 5.71
- ALDOA (aldolase, fructose-bisphosphate A): biochemical pActivity 4.74
- TGR: biochemical pActivity 5.4
